Organism: Homo sapiens
Source: Probes & Drugs

Targets (7):
- ALDH1A1 (aldehyde dehydrogenase 1 family member A1): biochemical pActivity 4.6
- CASP1 (caspase 1): biochemical pActivity 4.8
- CASP7 (caspase 7): biochemical pActivity 4.8
- GAA (alpha glucosidase): biochemical pActivity 4.65
- HPGD (15-hydroxyprostaglandin dehydrogenase): biochemical pActivity 4.5
- HSD17B10 (hydroxysteroid 17-beta dehydrogenase 10): biochemical pActivity 4.55
- KDM4E (lysine demethylase 4E): biochemical pActivity 4.6

Compound: WAY-340936
